# dilated cardiomyopathy 1M

Organism: Rattus norvegicus
Source: Rat Genome Database disease ontology annotations
Evidence codes: ISO sequence orthology; ISS sequence or structural similarity

A dilated cardiomyopathy that has material basis in mutation in the CSRP3 gene on chromosome 11p15.

Genes annotated directly (1):
- Csrp3 (cysteine and glycine rich protein 3): ISO from CTD; ISO from OMIM; ISO from ClinVar PMID:12642359; 1 more

Identifier: DOID:0110449
Synonyms: CMD1M
Parent terms: is a monogenic disease; is a dilated cardiomyopathy
